tissue morphogenesis
Xenopus laevis, Gene Ontology annotations

The process in which the anatomical structures of a tissue are generated and organized.

Identifier: GO:0048729
Parent terms: is a anatomical structure morphogenesis; part of tissue development
Child terms with annotated genes: morphogenesis of an epithelium (68); mesoderm morphogenesis (32); muscle tissue morphogenesis (1); mesenchyme morphogenesis (6)
Aspect: biological process
Evidence codes: IEA electronic annotation; IGI genetic interaction; ISS sequence or structural similarity

Genes annotated directly (2):
- fzd7.L (frizzled class receptor 7 L homeolog): acts upstream of or within, IGI with UniProtKB:O93509 PMID:15272309
- fzd7.S (frizzled class receptor 7 S homeolog): acts upstream of or within, ISS

Genes annotated directly: acts upstream of or within, IEA (8):
tcap.L, nodal1.L, tcap.S, dchs1.S, nodal6.L, nodal5.L, nodal5.2.L, nodal1.S

Further genes annotated to more specific terms (100):
acta1.L, acta2.S, actc1.L, adam11.L, aplnr.L, aplnr.S, bmp4.L, bmp4.S, btbd7.L, btbd7.S, c2h2orf49.L, celsr2.L, clk1.L, cxcl12.L, cxcr4.L, cxcr4.S, dsp.L, dvl2.L, eomes.L, erbb4.L, fat4.L, fat4.S, fgf1.L, fgf8.L, fkbp1a.L,
flrt3.S, foxa1.L, foxa1.S, foxa2.L, foxa2.S, foxa4.L, foxa4.S, foxd3.L, foxh1.L, foxi1.L, foxn4.S, gdf3.S, gdnf.L, gipc1.L, gpr4l.L, hey1.S, hspg2.L, intu.S, irx1.L, irx1.S, irx3.L, lhx1.L, lrp2.L, mak.L, map3k7.L,
mecom.S, MGC75582.L, mturn.S, nckap1.L, nlk.2.S, nodal2.L, nphp3.L, otx2.S, p2ry4.L, pak3.L, phactr4.L, phactr4.S, pnhd.L, pou5f3.2.L, pou5f3.3.L, prickle1.L, prickle1.S, rab7a.L, rfx2.S, rhoa.2.S, rhoa.L, rhoc.L, sall1.L, sall1.S, sall4.L,
sdc4.L, sdc4.S, septin7.L, setdb2.S, sfrp5.L, sia1.L, six1.L, sobp.L, sox9.L, sox9.S, stat3.2.L, stat3.L, tbx20.L, tcf21.L, tle4.S, vangl2.L, vangl2.S, vegt.L, ventx1.2.S, ventx1.L, ventx1.S, wdpcp.L, wnt11b.L, wnt6.S, wt1.S
